SB203580
Homo sapiens, Harmonizome dataset DGIdb Drug Targets 2026

Link: https://dgidb.org/results?searchType=drug&searchTerms=SB203580
Set type: drug
Association: protein-drug associations by data aggregation and curation
Measurement: association by data aggregation

Genes (27):
- GAK (cyclin G associated kinase)
- MAPKAPK2 (MAPK activated protein kinase 2)
- MAPK11 (mitogen-activated protein kinase 11)
- MAPK13 (mitogen-activated protein kinase 13)
- MAPK12 (mitogen-activated protein kinase 12)
- SIK2 (salt inducible kinase 2)
- CSNK1A1 (casein kinase 1 alpha 1)
- MAPK14 (mitogen-activated protein kinase 14)
- CSNK1D (casein kinase 1 delta)
- FRK (fyn related Src family tyrosine kinase)
- MINK1 (misshapen like kinase 1)
- SLK (STE20 like kinase)
- PRKD2 (protein kinase D2)
- MAPK9 (mitogen-activated protein kinase 9)
- MAP4K4 (mitogen-activated protein kinase kinase kinase kinase 4)
- MAPK10 (mitogen-activated protein kinase 10)
- MAPK8 (mitogen-activated protein kinase 8)
- GSK3B (glycogen synthase kinase 3 beta)
- LCK (LCK proto-oncogene, Src family tyrosine kinase)
- FLT4 (fms related receptor tyrosine kinase 4)
- MAPK1 (mitogen-activated protein kinase 1)
- YES1 (YES proto-oncogene 1, Src family tyrosine kinase)
- HSD17B10 (hydroxysteroid 17-beta dehydrogenase 10)
- CYP2C9 (cytochrome P450 family 2 subfamily C member 9)
- CYP2C19 (cytochrome P450 family 2 subfamily C member 19)
- CYP1A2 (cytochrome P450 family 1 subfamily A member 2)
- CYP3A4 (cytochrome P450 family 3 subfamily A member 4)
